NUP35 (Homo sapiens): relations recorded in curated interaction databases

NUP35 interacts with AAAS (BioGRID) [PMID 32344865, 33961781]; ACAT1 (BioGRID) [PMID 32344865]; ACBD3 (BioGRID) [PMID 24927568, 32344865]; ACO2 (BioGRID) [PMID 32344865]; ACOT9 (BioGRID) [PMID 32344865]; ACP1 (BioGRID) [PMID 32344865]; ADK (BioGRID) [PMID 32344865]; ADPGK (BioGRID) [PMID 32344865]; AFDN (BioGRID) [PMID 24927568]; AGFG2 (BioGRID) [PMID 32344865]; AHCTF1 (IntAct/BioGRID) [PMID 24315095, 24927568, 32344865]; AHDC1 (BioGRID) [PMID 32344865]; AKAP8 (BioGRID) [PMID 32344865]; ALDH2 (BioGRID) [PMID 32344865]; ALDH7A1 (BioGRID) [PMID 32344865]; ALG12 (IntAct/BioGRID) [PMID 28514442]; ALX1 (BioGRID) [PMID 32344865]; ANAPC4 (BioGRID) [PMID 29549242]; ANKHD1 (BioGRID) [PMID 32344865]; ANKRD17 (BioGRID) [PMID 32344865]; ANXA3 (BioGRID) [PMID 32344865]; ARHGEF19 (IntAct/BioGRID) [PMID 32203420]; ARHGEF4 (IntAct/BioGRID) [PMID 32203420]; ARID1A (BioGRID) [PMID 32344865]; ARID1B (BioGRID) [PMID 32344865].
NUP35 interacts with ARL6IP5 (BioGRID) [PMID 32344865]; ARNT (BioGRID) [PMID 32344865]; ATF1 (BioGRID) [PMID 32344865]; ATN1 (BioGRID) [PMID 32344865]; ATP13A1 (BioGRID) [PMID 32344865]; ATP23 (IntAct/BioGRID) [PMID 26186194, 28514442, 33961781]; ATP2A1 (BioGRID) [PMID 34079125]; ATP5F1EP2 (BioGRID) [PMID 32344865]; ATXN2 (BioGRID) [PMID 32344865]; AUP1 (BioGRID) [PMID 32344865]; AUTS2 (BioGRID) [PMID 32344865]; BANF1 (BioGRID) [PMID 32344865]; BCAR1 (BioGRID) [PMID 33001583]; BCL9 (BioGRID) [PMID 32344865]; BCL9L (BioGRID) [PMID 32344865]; BCOR (BioGRID) [PMID 32344865]; BECN1 (IntAct) [PMID 22028648]; BET1 (BioGRID) [PMID 32344865]; BICC1 (BioGRID) [PMID 32344865]; BIRC3 (BioGRID) [PMID 30948266]; BSG (BioGRID) [PMID 34709727]; CA9 (BioGRID) [PMID 28692057]; CAP1 (BioGRID) [PMID 32344865]; CCL3L1 (BioGRID) [PMID 33961781]; CCL3L3 (BioGRID) [PMID 33961781].
NUP35 interacts with CDK12 (BioGRID) [PMID 32344865]; CDK9 (BioGRID) [PMID 26209609]; CEBPB (BioGRID) [PMID 32344865]; CEP85 (BioGRID) [PMID 32344865]; CFTR (IntAct) [PMID 36012204]; CHCHD3 (BioGRID) [PMID 32344865]; CIAO1 (BioGRID) [PMID 23891004]; CIAO2B (BioGRID) [PMID 23891004]; CIC (BioGRID) [PMID 32344865]; CLEC4E (BioGRID) [PMID 34709727]; CMPK1 (BioGRID) [PMID 32344865]; CMTM5 (BioGRID) [PMID 33961781]; CNOT1 (BioGRID) [PMID 32344865]; CNOT2 (BioGRID) [PMID 32344865]; CNOT8 (BioGRID) [PMID 32344865]; CNPY2 (BioGRID) [PMID 32344865]; COX5A (BioGRID) [PMID 32344865]; CPEB2 (BioGRID) [PMID 32344865]; CPSF6 (BioGRID) [PMID 32344865]; CPSF7 (BioGRID) [PMID 32344865]; CREBBP (BioGRID) [PMID 32344865]; CRTC2 (BioGRID) [PMID 32344865]; CRTC3 (BioGRID) [PMID 32344865]; CSTB (BioGRID) [PMID 32344865]; CTSL (BioGRID) [PMID 32344865].
NUP35 interacts with CUL7 (BioGRID) [PMID 24711643]; CYB5A (BioGRID) [PMID 32344865]; CYP1A1 (IntAct/BioGRID) [PMID 26186194, 28514442, 33961781]; DAZAP1 (BioGRID) [PMID 32344865]; DCP1B (BioGRID) [PMID 32344865]; DDT (BioGRID) [PMID 32344865]; DDX1 (BioGRID) [PMID 32344865]; DDX19A (BioGRID) [PMID 32344865]; DDX19B (BioGRID) [PMID 24927568]; DDX5 (BioGRID) [PMID 32344865]; DERL1 (BioGRID) [PMID 34079125]; DHRS7 (BioGRID) [PMID 32344865]; DTX2 (BioGRID) [PMID 32344865, 35198878]; DYRK1A (BioGRID) [PMID 31024071]; EIF1 (BioGRID) [PMID 32344865]; EIF4ENIF1 (BioGRID) [PMID 32344865]; EIF6 (BioGRID) [PMID 32344865]; EMC1 (BioGRID) [PMID 32344865]; EMD (BioGRID) [PMID 24927568, 34079125]; EP300 (BioGRID) [PMID 32344865]; EPB41L2 (BioGRID) [PMID 24927568]; ERMP1 (BioGRID) [PMID 32344865]; ESR1 (IntAct/BioGRID) [PMID 31527615]; ESR2 (BioGRID) [PMID 29509190]; ESYT1 (BioGRID) [PMID 24927568].
NUP35 interacts with EVA1B (BioGRID) [PMID 33961781]; EWSR1 (BioGRID) [PMID 32344865]; EZH2 (BioGRID) [PMID 27634302]; FAM136A (IntAct/BioGRID) [PMID 28514442, 32344865, 33961781]; FAM222B (BioGRID) [PMID 32344865]; FAM3C (BioGRID) [PMID 32344865]; FAM83H (BioGRID) [PMID 32344865]; FBRS (BioGRID) [PMID 32344865]; FKBP4 (BioGRID) [PMID 32344865]; FNDC3A (BioGRID) [PMID 32344865]; FNDC3B (BioGRID) [PMID 32344865]; FOXA2 (BioGRID) [PMID 32344865]; FOXK1 (BioGRID) [PMID 32344865]; FOXK2 (BioGRID) [PMID 32344865]; FUBP1 (BioGRID) [PMID 32344865]; FUBP3 (BioGRID) [PMID 32344865]; FURIN (BioGRID) [PMID 34709727]; FUS (BioGRID) [PMID 32344865]; GIGYF1 (BioGRID) [PMID 32344865]; GLE1 (BioGRID) [PMID 24927568, 32344865]; GLI1 (BioGRID) [PMID 32344865]; GLIS3 (BioGRID) [PMID 32344865]; GLRA2 (IntAct/BioGRID) [PMID 26186194, 28514442, 33961781]; GLRX (BioGRID) [PMID 32344865]; GLUD1 (BioGRID) [PMID 32344865].
NUP35 interacts with GMIP (IntAct/BioGRID) [PMID 32203420]; GOLGA5 (BioGRID) [PMID 32344865]; GOLGB1 (BioGRID) [PMID 24927568, 32344865]; GOT1 (BioGRID) [PMID 32344865]; GPATCH8 (BioGRID) [PMID 32344865]; GSE1 (BioGRID) [PMID 32344865]; GSR (BioGRID) [PMID 32344865]; GSTK1 (BioGRID) [PMID 32344865]; GSX1 (BioGRID) [PMID 33961781]; H1-0 (BioGRID) [PMID 32344865]; H2AC6 (BioGRID) [PMID 32344865]; HDAC4 (BioGRID) [PMID 32344865]; HELZ (BioGRID) [PMID 32344865]; HIVEP3 (BioGRID) [PMID 24927568]; HNF1B (BioGRID) [PMID 32344865]; HNF4A (BIND) [PMID 14988562]; HNRNPF (BioGRID) [PMID 32344865]; HNRNPM (BioGRID) [PMID 32344865]; HOXB5 (IntAct/BioGRID) [PMID 26186194, 28514442]; HSD17B11 (BioGRID) [PMID 34079125]; HSD3B7 (BioGRID) [PMID 34079125]; HSDL2 (BioGRID) [PMID 32344865]; HSPA6 (BioGRID) [PMID 32344865]; HSPA9 (BioGRID) [PMID 32344865]; IFI16 (BioGRID) [PMID 25693804].
NUP35 interacts with IGFBP2 (BioGRID) [PMID 33961781]; ILF3 (BioGRID) [PMID 22939629]; IMMT (BioGRID) [PMID 32344865]; IRF2BP1 (BioGRID) [PMID 32344865]; IRF2BP2 (BioGRID) [PMID 32344865]; ITPA (BioGRID) [PMID 32344865]; ITPRIP (BioGRID) [PMID 32344865]; JMJD1C (BioGRID) [PMID 32344865]; JUND (BioGRID) [PMID 32344865]; KCNJ5 (IntAct/BioGRID) [PMID 28514442, 33961781]; KCTD9 (IntAct/BioGRID) [PMID 25416956, 26186194, 28514442, 32296183, 33961781]; KHDC4 (BioGRID) [PMID 32344865]; KLHL20 (BioGRID) [PMID 33961781]; KMT2C (BioGRID) [PMID 32344865]; KMT2D (BioGRID) [PMID 32344865]; KPNB1 (IntAct/BioGRID) [PMID 26496610]; LARP4 (BioGRID) [PMID 32344865]; LEMD2 (BioGRID) [PMID 32344865]; LEMD3 (BioGRID) [PMID 24927568, 32344865]; LENG8 (BioGRID) [PMID 32344865]; LIN28A (IntAct) [PMID 34816099]; LMNA (IntAct/BioGRID) [PMID 29568061, 34079125]; MAB21L2 (BioGRID) [PMID 33961781]; MAML1 (BioGRID) [PMID 32344865]; MAML3 (BioGRID) [PMID 32344865].
NUP35 interacts with MAMLD1 (BioGRID) [PMID 32344865]; MANF (BioGRID) [PMID 32344865]; MAPRE1 (BioGRID) [PMID 35271311]; MATR3 (BioGRID) [PMID 32344865]; MAVS (BioGRID) [PMID 24927568]; MBNL1 (BioGRID) [PMID 32344865]; MCM3AP (BioGRID) [PMID 32344865]; MCTS1 (BioGRID) [PMID 32344865]; MED15 (BioGRID) [PMID 32344865]; MEF2D (BioGRID) [PMID 32344865]; MEIOC (BioGRID) [PMID 32344865]; MIDEAS (BioGRID) [PMID 32344865]; MMS19 (BioGRID) [PMID 22678362]; MTPN (BioGRID) [PMID 32344865]; MYEF2 (BioGRID) [PMID 32344865]; MYO1E (BioGRID) [PMID 32344865]; NAGK (BioGRID) [PMID 32344865]; NCOA2 (BioGRID) [PMID 32344865]; NCOA3 (BioGRID) [PMID 32344865]; NCOA5 (BioGRID) [PMID 32344865]; NCOA6 (BioGRID) [PMID 32344865]; NCOR1 (BioGRID) [PMID 32344865]; NCOR2 (BioGRID) [PMID 32344865]; NDC1 (BioGRID) [PMID 24927568, 32344865, 33961781]; NDUFA2 (BioGRID) [PMID 32344865].
NUP35 interacts with NDUFB4 (BioGRID) [PMID 32344865]; NDUFB9 (BioGRID) [PMID 32344865]; NFIB (BioGRID) [PMID 32344865]; NFIC (BioGRID) [PMID 32344865]; NGEF (IntAct/BioGRID) [PMID 32203420]; NIPSNAP1 (BioGRID) [PMID 32344865]; NIT1 (BioGRID) [PMID 32344865]; NKX2-1 (BioGRID) [PMID 28192407]; NMRAL1 (BioGRID) [PMID 31796584]; NONO (BioGRID) [PMID 32344865]; NRP1 (BioGRID) [PMID 34709727]; NTAQ1 (IntAct/BioGRID) [PMID 28514442, 33961781]; NTPCR (BioGRID) [PMID 32344865]; NUMA1 (BioGRID) [PMID 35271311]; NUP107 (IntAct/BioGRID) [PMID 24315095, 26496610, 32344865]; NUP133 (IntAct/BioGRID) [PMID 24315095, 32344865]; NUP153 (IntAct/BioGRID) [PMID 24927568, 26496610, 32344865]; NUP155 (IntAct/BioGRID) [PMID 24315095, 24927568, 32344865, 34079125]; NUP160 (IntAct/BioGRID) [PMID 24315095, 32344865]; NUP188 (IntAct/BioGRID) [PMID 24315095, 24927568, 32344865]; NUP205 (IntAct/BioGRID) [PMID 24315095, 24927568, 32344865]; NUP210 (BioGRID) [PMID 32344865]; NUP214 (BioGRID) [PMID 24927568, 32344865]; NUP37 (BioGRID) [PMID 32344865]; NUP42 (BioGRID) [PMID 24927568, 32344865].
NUP35 interacts with NUP43 (IntAct) [PMID 24315095]; NUP50 (BioGRID) [PMID 24927568, 32344865]; NUP54 (BioGRID) [PMID 24927568, 32344865]; NUP58 (IntAct/BioGRID) [PMID 24927568, 26496610, 32344865]; NUP62 (IntAct/BioGRID) [PMID 24315095, 24927568, 32344865]; NUP85 (IntAct) [PMID 24315095]; NUP88 (IntAct/BioGRID) [PMID 24315095, 24927568, 32344865]; NUP93 (IntAct/BioGRID) [PMID 24315095, 24927568, 27194810, 32344865]; NUP98 (BioGRID) [PMID 24927568, 32344865]; NUPR1 (BioGRID) [PMID 32780723]; NUTF2 (BioGRID) [PMID 32344865]; NXF1 (BioGRID) [PMID 32344865]; OBSL1 (BioGRID) [PMID 24711643]; OCIAD1 (BioGRID) [PMID 32344865]; ODR4 (BioGRID) [PMID 32344865]; OTULINL (BioGRID) [PMID 31056421]; PAIP1 (BioGRID) [PMID 32344865]; PARP4 (BioGRID) [PMID 32344865]; PCF11 (BioGRID) [PMID 32344865]; PCK2 (BioGRID) [PMID 32344865]; PCNA (BioGRID) [PMID 32344865]; PDHA1 (BioGRID) [PMID 32344865]; PDZD2 (BioGRID) [PMID 24927568]; PEBP1 (BioGRID) [PMID 32344865]; PEX14 (BioGRID) [PMID 24927568].
NUP35 interacts with PGLS (BioGRID) [PMID 32344865]; PGRMC1 (BioGRID) [PMID 32344865]; PGRMC2 (BioGRID) [PMID 24927568]; PHAF1 (IntAct/BioGRID) [PMID 26186194, 28514442, 33961781]; PHGDH (BioGRID) [PMID 32344865]; PIK3C2A (BioGRID) [PMID 32344865]; PIN1 (IntAct/BioGRID) [PMID 32296183]; PITPNB (BioGRID) [PMID 32344865]; PKM (IntAct) [PMID 24606918]; PKP3 (BioGRID) [PMID 32344865]; PLAU (BioGRID) [PMID 32344865]; PLEKHA4 (BioGRID) [PMID 31091453]; PNPLA6 (BioGRID) [PMID 32344865]; POLRMT (BioGRID) [PMID 32344865]; POM121 (IntAct/BioGRID) [PMID 24315095, 24927568, 32344865]; POM121C (BioGRID) [PMID 24927568, 32344865]; PON2 (BioGRID) [PMID 32344865]; PPP1CC (BioGRID) [PMID 32344865]; PRC1 (BioGRID) [PMID 31586073]; PREB (BioGRID) [PMID 32344865]; PRKACA (BioGRID) [PMID 32344865]; PRKDC (BioGRID) [PMID 24927568]; PRPF40A (BioGRID) [PMID 32344865]; PRPF40B (BioGRID) [PMID 32344865]; PRPH2 (BioGRID) [PMID 33961781].
NUP35 interacts with PRR12 (BioGRID) [PMID 32344865]; PRRC2B (BioGRID) [PMID 32344865]; PRRC2C (BioGRID) [PMID 32344865]; PSAP (BioGRID) [PMID 32344865]; PSMA2 (BioGRID) [PMID 32344865]; PSMA3 (BioGRID) [PMID 32344865]; PSMA4 (BioGRID) [PMID 32344865]; PSMB3 (BioGRID) [PMID 32344865]; PSMB8 (BioGRID) [PMID 32344865]; PSPC1 (BioGRID) [PMID 32344865]; PTGES2 (BioGRID) [PMID 32344865]; PUM1 (BioGRID) [PMID 32344865]; PUM2 (BioGRID) [PMID 32344865]; PXMP2 (BioGRID) [PMID 34079125]; PYGO2 (BioGRID) [PMID 32344865]; QRICH1 (BioGRID) [PMID 32344865]; QSER1 (BioGRID) [PMID 32344865]; RAB23 (BioGRID) [PMID 35271311]; RAB27B (BioGRID) [PMID 32344865]; RAB34 (BioGRID) [PMID 32344865]; RAB7A (BioGRID) [PMID 34432599]; RAE1 (BioGRID) [PMID 32344865]; RAI1 (BioGRID) [PMID 32344865]; RAN (BioGRID) [PMID 35271311]; RANBP1 (BioGRID) [PMID 35271311].
NUP35 interacts with RANBP2 (IntAct/BioGRID) [PMID 24315095, 24927568]; RANGAP1 (BioGRID) [PMID 24927568]; RAVER1 (BioGRID) [PMID 32344865]; RAVER2 (BioGRID) [PMID 32344865]; RBM12 (BioGRID) [PMID 32344865]; RBM12B (BioGRID) [PMID 32344865]; RBM14 (BioGRID) [PMID 32344865]; RBM20 (BioGRID) [PMID 32344865]; RBM22 (BioGRID) [PMID 32344865]; RBM27 (BioGRID) [PMID 32344865]; RBM33 (BioGRID) [PMID 32344865]; RBM4 (BioGRID) [PMID 32344865]; RBM47 (BioGRID) [PMID 32344865]; RBM6 (BioGRID) [PMID 32344865]; RBMS2 (BioGRID) [PMID 32344865]; RC3H1 (BioGRID) [PMID 32344865]; RDH14 (BioGRID) [PMID 32344865]; RGPD3 (BioGRID) [PMID 32344865]; RHOA (BioGRID) [PMID 31871319]; RNF133 (BioGRID) [PMID 33961781]; RNF166 (BioGRID) [PMID 26186194]; ROMO1 (BioGRID) [PMID 32344865]; RRP12 (BioGRID) [PMID 32344865]; SAP130 (BioGRID) [PMID 32344865]; SCAF8 (BioGRID) [PMID 32344865].
NUP35 interacts with SEC16A (BioGRID) [PMID 32344865]; SEC23IP (BioGRID) [PMID 32344865]; SEC24A (BioGRID) [PMID 32344865]; SEC61B (BioGRID) [PMID 32788342, 34079125]; SEH1L (IntAct/BioGRID) [PMID 24315095, 26496610]; SENP2 (BioGRID) [PMID 32344865]; SERPINB9 (BioGRID) [PMID 32344865]; SFPQ (BioGRID) [PMID 32344865]; SIRT6 (BioGRID) [PMID 34244565]; SLC25A46 (BioGRID) [PMID 32877691]; SLC27A5 (BioGRID) [PMID 33961781]; SLC30A6 (BioGRID) [PMID 32344865]; SLFN11 (BioGRID) [PMID 33536335]; SMARCA2 (BioGRID) [PMID 32344865]; SMARCC1 (BioGRID) [PMID 32344865]; SMARCE1 (BioGRID) [PMID 32344865]; SMG7 (BioGRID) [PMID 32344865]; SMPD4 (BioGRID) [PMID 32344865]; SNRNP27 (IntAct/BioGRID) [PMID 28514442]; SNRPC (BioGRID) [PMID 32344865]; SNRPD1 (BioGRID) [PMID 32344865]; SNTB2 (BioGRID) [PMID 32344865]; SORD (BioGRID) [PMID 32344865]; SPCS2 (BioGRID) [PMID 32344865]; SPR (BioGRID) [PMID 32344865].
NUP35 interacts with SPTLC1 (BioGRID) [PMID 32344865]; SRSF3 (BioGRID) [PMID 32344865]; SRXN1 (BioGRID) [PMID 32344865]; ST7 (BioGRID) [PMID 29395067]; STOM (BioGRID) [PMID 32344865]; STRA6 (BioGRID) [PMID 32344865]; STX5 (BioGRID) [PMID 32344865]; SUSD2 (BioGRID) [PMID 32344865]; SUZ12 (BioGRID) [PMID 27634302]; SYNE1 (BioGRID) [PMID 24927568]; SYNE2 (BioGRID) [PMID 24927568]; TACR3 (BioGRID) [PMID 33961781]; TBL2 (BioGRID) [PMID 32344865]; TBX5 (BioGRID) [PMID 35182466]; TCF20 (BioGRID) [PMID 32344865]; TCF7L2 (BioGRID) [PMID 32344865]; TEAD1 (BioGRID) [PMID 32344865]; TEX264 (BioGRID) [PMID 32344865]; TFAP2A (BioGRID) [PMID 32344865]; TFG (BioGRID) [PMID 32344865]; TGFA (BioGRID) [PMID 33961781]; TGOLN2 (BioGRID) [PMID 35696571]; THUMPD1 (BioGRID) [PMID 32344865]; TIGAR (BioGRID) [PMID 32344865]; TIMM13 (BioGRID) [PMID 32344865].
NUP35 interacts with TIMMDC1 (BioGRID) [PMID 33961781]; TKFC (BioGRID) [PMID 32344865]; TLE1 (BioGRID) [PMID 32344865]; TLE3 (BioGRID) [PMID 32344865]; TM9SF3 (BioGRID) [PMID 32344865]; TMCO1 (BioGRID) [PMID 32344865]; TMEM201 (BioGRID) [PMID 24927568, 32344865]; TMEM209 (BioGRID) [PMID 32344865]; TMEM214 (BioGRID) [PMID 24927568, 32344865]; TMEM216 (IntAct/BioGRID) [PMID 26638075]; TMEM258 (BioGRID) [PMID 33961781]; TMEM33 (BioGRID) [PMID 32344865]; TMPO (BioGRID) [PMID 24927568]; TMX3 (BioGRID) [PMID 32344865]; TNRC6A (BioGRID) [PMID 32344865]; TNRC6B (BioGRID) [PMID 32344865]; TOMM40 (BioGRID) [PMID 32344865]; TRIM24 (BioGRID) [PMID 32344865]; TRIM28 (BioGRID) [PMID 29955894]; TRIM33 (BioGRID) [PMID 32344865]; TRIM67 (BioGRID) [PMID 36215168]; TRIP11 (BioGRID) [PMID 32344865]; TRIP6 (BioGRID) [PMID 32344865]; TRPV5 (IntAct/BioGRID) [PMID 26186194, 28514442, 33961781]; TUFM (BioGRID) [PMID 32344865].
NUP35 interacts with TXNDC17 (BioGRID) [PMID 32344865]; TXNDC5 (BioGRID) [PMID 32344865]; TXNL1 (BioGRID) [PMID 32344865]; UBE2I (IntAct/BioGRID) [PMID 26496610]; USE1 (BioGRID) [PMID 32344865]; USP34 (BioGRID) [PMID 32344865]; USP47 (IntAct/BioGRID) [PMID 28514442]; VRK2 (BioGRID) [PMID 32344865]; WDR33 (BioGRID) [PMID 32344865]; WIF1 (BioGRID) [PMID 33961781]; WWTR1 (BioGRID) [PMID 32344865]; XRN1 (BioGRID) [PMID 32344865]; YEATS2 (BioGRID) [PMID 32344865]; YLPM1 (BioGRID) [PMID 32344865]; YTHDF1 (BioGRID) [PMID 32344865]; YTHDF2 (BioGRID) [PMID 32344865]; YTHDF3 (BioGRID) [PMID 32344865]; ZC3HAV1L (BioGRID) [PMID 32344865]; ZFR (BioGRID) [PMID 32344865]; ZMIZ1 (BioGRID) [PMID 32344865]; ZNF207 (BioGRID) [PMID 32344865]; ZNF326 (BioGRID) [PMID 32344865]; ZNF503 (BioGRID) [PMID 32344865]; ZNF609 (BioGRID) [PMID 32344865]; ZNF638 (BioGRID) [PMID 32344865].
NUP35 interacts with ZRANB1 (BioGRID) [PMID 35944360].
NUP35 is in a complex with AAAS (IntAct) [PMID 12791264, 14681455, 23090414, 24315095, 26416747, 27016207 and 3 more]; AHCTF1 (IntAct) [PMID 12791264, 14681455, 23090414, 24315095, 26416747, 27016207 and 3 more]; GLE1 (IntAct) [PMID 12791264, 14681455, 23090414, 24315095, 26416747, 27016207 and 3 more]; NDC1 (IntAct) [PMID 12791264, 14681455, 23090414, 24315095, 26416747, 27016207 and 3 more]; NUP107 (IntAct) [PMID 12791264, 14681455, 23090414, 24315095, 26416747, 27016207 and 3 more]; NUP133 (IntAct) [PMID 12791264, 14681455, 23090414, 24315095, 26416747, 27016207 and 3 more]; NUP153 (IntAct) [PMID 12791264, 14681455, 23090414, 24315095, 26416747, 27016207 and 3 more]; NUP155 (IntAct) [PMID 12791264, 14681455, 23090414, 24315095, 26416747, 27016207 and 3 more]; NUP160 (IntAct) [PMID 12791264, 14681455, 23090414, 24315095, 26416747, 27016207 and 3 more]; NUP188 (IntAct) [PMID 12791264, 14681455, 23090414, 24315095, 26416747, 27016207 and 3 more]; NUP205 (IntAct) [PMID 12791264, 14681455, 23090414, 24315095, 26416747, 27016207 and 3 more]; NUP210 (IntAct) [PMID 12791264, 14681455, 23090414, 24315095, 26416747, 27016207 and 3 more]; NUP214 (IntAct) [PMID 12791264, 14681455, 23090414, 24315095, 26416747, 27016207 and 3 more]; NUP37 (IntAct) [PMID 12791264, 14681455, 23090414, 24315095, 26416747, 27016207 and 3 more]; NUP42 (IntAct) [PMID 12791264, 14681455, 23090414, 24315095, 26416747, 27016207 and 3 more]; NUP43 (IntAct) [PMID 12791264, 14681455, 23090414, 24315095, 26416747, 27016207 and 3 more]; NUP50 (IntAct) [PMID 12791264, 14681455, 23090414, 24315095, 26416747, 27016207 and 3 more]; NUP54 (IntAct) [PMID 12791264, 14681455, 23090414, 24315095, 26416747, 27016207 and 3 more]; NUP58 (IntAct) [PMID 12791264, 14681455, 23090414, 24315095, 26416747, 27016207 and 3 more]; NUP62 (IntAct) [PMID 12791264, 14681455, 23090414, 24315095, 26416747, 27016207 and 3 more]; NUP85 (IntAct) [PMID 12791264, 14681455, 23090414, 24315095, 26416747, 27016207 and 3 more]; NUP88 (IntAct) [PMID 12791264, 14681455, 23090414, 24315095, 26416747, 27016207 and 3 more]; NUP93 (IntAct) [PMID 12791264, 14681455, 23090414, 24315095, 26416747, 27016207 and 3 more]; POM121 (IntAct) [PMID 12791264, 14681455, 23090414, 24315095, 26416747, 27016207 and 3 more]; RAE1 (IntAct) [PMID 12791264, 14681455, 23090414, 24315095, 26416747, 27016207 and 3 more].
NUP35 is in a complex with RANBP2 (IntAct) [PMID 12791264, 14681455, 23090414, 24315095, 26416747, 27016207 and 3 more]; SEC13 (IntAct) [PMID 12791264, 14681455, 23090414, 24315095, 26416747, 27016207 and 3 more]; SEH1L (IntAct) [PMID 12791264, 14681455, 23090414, 24315095, 26416747, 27016207 and 3 more]; TPR (IntAct) [PMID 12791264, 14681455, 23090414, 24315095, 26416747, 27016207 and 3 more].